Organism: Rattus norvegicus
Source: Alliance of Genome Resources disease annotations
Evidence codes: IDA direct assay; IEA electronic annotation; IEP expression pattern

Associated genes (10):
- Atp2a2 (ATPase sarcoplasmic/endoplasmic reticulum Ca2+ transporting 2): implicated, IDA PMID:23997093
- Bax (BCL2 associated X, apoptosis regulator): marker, IEP PMID:27131981
- Bcl2 (BCL2, apoptosis regulator): marker, IEP PMID:27131981
- Enpp1 (ectonucleotide pyrophosphatase/phosphodiesterase 1): implicated via orthology, IEA based on ENPP1 (Hsa)
- Fadd (Fas associated via death domain): marker, IEP PMID:27131981
- Fas (Fas cell surface death receptor): marker, IEP PMID:30172001
- Lep (leptin): implicated via orthology, IEA based on Lep (Mmu)
- Lpl (lipoprotein lipase): implicated, IDA PMID:26996629
- Tmem18 (transmembrane protein 18): implicated via orthology, IEA based on Tmem18 (Dme)
- Tp53inp1 (tumor protein p53 inducible nuclear protein 1): implicated via orthology, IEA based on Trp53inp1 (Mmu)

Disease: abdominal obesity-metabolic syndrome 1
An abdominal obesity-metabolic syndrome characterized by insulin resistance and hyperinsulinemia, dyslipidemia, essential hypertension, abdominal obesity, glucose intolerance or noninsulin-dependent diabetes mellitus and an increased risk of cardiovascular events.
Identifier: DOID:14221
Synonyms: AOMS1; dysmetabolic syndrome X; metabolic syndrome X
Parent terms: is a abdominal obesity-metabolic syndrome
